Organism: Homo sapiens
Source: Gene Ontology annotations
Aspect: molecular function
Evidence codes: IBA biological aspect of ancestor; IDA direct assay; IEA electronic annotation; IMP mutant phenotype; ISS sequence or structural similarity; TAS traceable author statement

Genes annotated directly (5):
- SLC8A1 (solute carrier family 8 member A1): enables, IDA PMID:1374913; IDA PMID:19481548; IMP PMID:25589784; TAS; 2 more
- SLC8A2 (solute carrier family 8 member A2): enables, TAS; IEA; ISS; IBA
- SLC8A3 (solute carrier family 8 member A3): enables, TAS; IEA; ISS; IBA
- SLC8B1 (solute carrier family 8 member B1): enables, IDA PMID:15060069; IMP (part of regulation of cardiac muscle cell membrane potential) PMID:20018762; IDA PMID:23056385; IDA PMID:24898248; 5 more
- TMEM65 (transmembrane protein 65): enables, IDA PMID:40691517

Shown not to apply (1):
- TMEM65 : enables, IDA PMID:40200126

Further genes annotated to more specific terms (5):
- SLC24A4 (solute carrier family 24 member 4)
- SLC24A5 (solute carrier family 24 member 5)
- SLC24A1 (solute carrier family 24 member 1)
- SLC24A2 (solute carrier family 24 member 2)
- SLC24A3 (solute carrier family 24 member 3)

GO term: calcium:sodium antiporter activity
Enables the transfer of a solute or solutes from one side of a membrane to the other according to the reaction: Ca2+(in) + Na+(out) = Ca2+(out) + Na+(in).
Identifier: GO:0005432
Synonyms: sodium/calcium exchanger
Parent terms: is a sodium ion transmembrane transporter activity; is a calcium:monoatomic cation antiporter activity
Child terms with annotated genes: calcium, potassium:sodium antiporter activity (5); calcium:sodium antiporter activity involved in regulation of cardiac muscle cell membrane potential (1)
